MMP-3 Inhibitor VIII
Homo sapiens, Probes & Drugs

Targets (8):
- MMP3 (matrix metallopeptidase 3): biochemical pActivity 7.64
- MMP13 (matrix metallopeptidase 13): biochemical pActivity 7.89
- COLG: biochemical pActivity 7.89
- MMP8 (matrix metallopeptidase 8): biochemical pActivity 8.05
- MMP9 (matrix metallopeptidase 9): biochemical pActivity 8.89
- CA4 (carbonic anhydrase 4): biochemical pActivity 6.72
- MMP2 (matrix metallopeptidase 2): biochemical pActivity 8.0
- MMP1 (matrix metallopeptidase 1): biochemical pActivity 7.36
